ZNF317 (zinc finger protein 317)
Homo sapiens, GTRD 20.06

Method: at least one ChIP-seq meta-cluster of the factor in the promoter, -1000 to +100 bp from the transcription start site

Bound genes (2892):
ENSG00000259179, GALNT11, CHD1, SLC9A1, CC2D2A, ZNF10, MAGEC3, AL137779.1, AC011933.4, ATF7IP, GHET1, LEPR, AP001007.3, POLE2, ENSG00000246889, PROX1-AS1, BBS4, PCDH7, RPL19, COLGALT2, ENSG00000253383, CNEP1R1, ENSG00000251682, ADAM17, ZBTB35,
RBM39, RSPRY1, RNF213-AS1, AC114489.1, MSL1, HMBOX1, RNU6ATAC21P, LOXHD1, AC009163.6, MTF2, LOC124900501, KLKB1, ERC1, ZNF790, DENND4B, ZMAT2, ENSG00000270558, TMBIM6, AC109464.2, RPS12P2, ARHGEF15, ENSG00000271040, TRPS1-AS1, MALT1-AS1, ZNF446,
ANKRD6, CLIP3, NDUFS7, HEMK2, VPS51, ENSG00000256030, ZDHHC20, SLC35B2, DUSP10, CDH6, SLC35A3, ENSG00000257681, NSA2, LCN15, ENSG00000268543, ENSG00000267432, AC064871.2, FGF1, BSDC1, ENSG00000258325, H1-3, ENSG00000234624, DNM1L, RHOD, USP49,
ENSG00000230244, DENND5A, ENSG00000213297, MIR606, ITPKC, SIRT2, TMEM212, RNY3P15, MIR762HG, TCEAL4, TMEM39B, BYSL, MCF2L2, CALD1, AC013509.1, PTPN23-DT, BMS1P4-AGAP5, NAT1, MAP3K6, PLP1, MIR548AT, FGF9, COQ8B, FAM47E, MMUT,
TBC1D19, GSE1, MIR196A2, GNRH2, LOC101928855, RPL34P1, FCSK, MARCKS, LOC100130018, PSMC5, AC023034.2, GTPBP1, TNNT3, RBM22, SEPTIN4, GRID1-AS2, SMCO2, MTX3, PTBP2, ZNF843, HCRTR2, ANGPTL1, NFATC3, CYB561D2, C12orf76,
STEAP2, ERAP1, AK6P1, MIR1273C, CNOT9, FKBP1B, ERP29, FAM111A, SNRPD3, ENSG00000228639, NAPA, ANK3, AC012640.3, C18orf32, TOX4, MAB21L1, TM7SF3, UBE3A, MRTFA, PAPPA2, CCDC40, SETD5, TMEM242, SYT4, ENSG00000217078,
AC005614.1, LITAF, SCUBE1-AS1, EVPLL, ANKRD28, AL390961.2, EIF4G3, GPC6-AS1, RNF217, SELENOV, AL589765.5, GALT, CPED1, GSTCD, PAX8-AS1, CHRNA9, ZNF385A, PLCE1, DNAJB8, RPL18P10, FAM151B, ZNF225-AS1, DQX1, ETV5, RABIF,
ENSG00000276109, ENSG00000270781, PPP1R7, ENSG00000258752, RNA5SP365, GPR62, OPHN1, KANSL3, GPD2, AL583810.3, ENSG00000234801, MC1R, HECTD1, S1PR1, LGALS8, GAPDHP22, GVINP1, ATG16L2, LZTS1, ENSG00000237173, VMA22, LSMEM1, MIR3165, ADCY7, ENSG00000233751,
TARS2, ABCC3, RFX5, ASTE1, AC243960.1, DKC1, DRC5, SLC20A2, MRPS22, RSRP1, LINC00862, LRRC7, RN7SL824P, TUBA1B, SLC6A1-AS1, AL138899.1, GLB1L2, BUD13-DT, PLSCR1, AL360181.4, PAFAH2, ZNF850, TRAPPC2L, STING1, ENSG00000279398,
DDX60L, LOX, EXOSC9, AL513324.1, ENSG00000232022, RNU11, TRIM2, RNF207, LINC00689, ERICH4, TLX3, STUM, RAB44, TRAPPC6B, DPM1, ENSG00000251131, ANKRD12, C11orf65, PLEKHJ1, ZMAT4, RFXAP, SORL1, TRAK2, ENSG00000196295, ADGRB1,
SLC25A27, CBX1, MIR3666, NIPAL1, LOC100422204, RN7SKP288, CSTF3, ENSG00000235050, AC025887.1, NKAP, ALDH7A1, SH3BP2, MIR8070, NMT2, ENSG00000283219, ENSG00000236677, ENSG00000244649, ENSG00000235647, SUPT16H, MEF2C, ZFX, ZSWIM2, ENSG00000233018, LOC105377329, RAI14,
KDM7A, IGDCC4, AC112907.1, ZNF213-AS1, LOC101930276, ALG10B, ENSG00000267693, AC239800.2, SARAF, LINC01091, DBNL, ATP5F1A, ENSG00000243280, HDLBP, NBEA, CHD2, RNA5SP108, NUP188, AL157904.1, AL163953.1, RAB3IP-DT, FNIP1, PTGS2, ZNG1E, ZNF419,
ENSG00000231529, AL136295.7, ENSG00000264644, ENSG00000166272, ENSG00000233797, ADGRV1, KDM2A, PROZ, ENSG00000183586, AL137802.2, GATAD1, KAAG1, MMRN1, KCTD6, DNASE1, INTS12, NCBP2AS2, TLR5, HS3ST3A1, ENSG00000231881, AP005131.2, TM2D1, RNFT1, SSB, MIR7106,
HLCS-AS1, CHIAP2, GDE1, NAGA, ENSG00000242136, COX16, TRMT11, CTNNAL1, RANBP3L, CEP20, PITPNM2, SIRT1, AC100823.1, MED15, FAXDC2, GRAMD2B, MAP3K12, ENSG00000267166, EIF2AK3, TMEM87A, CLGN, TTC9C, AGAP3, CACNG2, STOML1,
SELENOM, CDKL4, COMMD6, STAT6, ENSG00000258457, TSPAN11, MAP3K21, TSNARE1, RAD52, AL031674.1, OR1F2P, ENSG00000261831, TIAL1, NAE1, CFAP61, ALDH1A3, DOCK2, RAPGEF5, POMT2, DLX5, TRIM27, IGHMBP2, HADHB, F8, SUV39H2,
RAP2C, SPHK1, IFNAR2, SGK1, RAB7A, PIK3CA, POLR1B, PTHLH, METTL9, RPSAP21, CNGA1, ZEB2, POU2F3, FBXW8, LGALS4, CECR2, SLC16A5, ELK4, GGACT, CDK18, ENSG00000271002, AC008060.4, FMNL1, PRSS16, RNA5SP444,
EIF5A, NBN, DERA, TRAF5, MUSK, AC138123.1, OSBP, CSGALNACT1-AS1, WDR20, WHR1, TSPAN2, SRP68, CREM, CLXN, DHCR7-DT, RBPMS, AL121759.2, ATP2B4, ENSG00000257477, LIMS1, RPL21P87, SIN3B, NOSTRIN, TNFRSF19, Y_RNA,
RNU6-407P, ZNF547, NUP210L, ENSG00000262633, ZNF773, ARAP1, CCDC68, ABCC10, CHST3, CNOT8, RHBDF2, CDKN2C, LARP4, IP6K2, FBXO8, PLEKHG3, NECAP2, PLPP5, GANC, MRPL39, WDR19, SALL4, M6PR, ZNF3, ENSG00000230673,
GSS, DNAJC21, KRT77, MRPL37, FKBP3, COP1P1, CFAP46, BNC2, ANLN, EZR, ENSG00000265428, AL157396.1, HEBP2, ZNF628, ARRDC3, MMACHC, BTN3A3, SAR1A, AP1G2, ZNF503-AS1, AKT2, RPL15, MAD1L1, IFT46, COG4,
SERTAD4, ENSG00000267590, IGHV3-62, MBNL1, CFAP100, PRKACA, ENSG00000259045, MGST3, TBX18, ENSG00000226965, RN7SL464P, SRPK2, PKHD1, GOLGA2P5, MTA2, CCDC62, GAS5, SLC7A7, CNOT12, AL672277.1, LRRD1, GLCE, PPCDC, ENSG00000236848, PRUNE2,
BHLHE40-AS1, SV2C, PHKA2, GLUD1P3, ARL4D, YIF1B, ACVR1B, B3GALNT2, A2MP1, ADAMTS1, AC010175.1, LOC124900488, SYCP2L, ADIPOR2, KCNIP2, MFAP3, ZNF143, LOC124900378, TMEM178A, PRKG2, ENSG00000267881, AC007991.2, NUDT5, NUP93, AHI1,
MIR99AHG, ENSG00000234844, FANCD2, DDX21, FPGS, COQ10A, TRMT5, RNVU1-27, IDS, MIR1302-3, ARMC10, METAP1D, ENSG00000176124, RBM3, TUBA1A, LETMD1, GFPT2, ASS1, LYST, GNG4, NEK3, DRAM1, LMNB1, WDR64, EPCAM,
IRAG2, SUGT1P1, LINC02709, PPP2R2C, ITIH5, AC136489.1, AC012313.7, PEX3, CYTH1, SCGB1D2, AC118553.1, ENSG00000226445, AC107375.1, CYP4F26P, CIRBP, SNORA74C-1, ADD1, ENSG00000244283, RNU6-413P, TRIM38, ADAMTS7P4, ENSG00000270837, IGFL2, SYK, ENSG00000232909,
EGFR, SEC23A, RPL23AP94, KDM5A, AMPD3, ENSG00000240793, BAG3, APEH, GPR101, RNASET2, ENSG00000225693, MON1A, RBMS3-AS3, AC012309.2, ENSG00000229390, ARHGAP21, DLG2, KREMEN1, TMTC1, ZNF17, ZNF284, LYZL6, MAP2K5, MAPK3, EMX2,
DAAM1, RPS12P18, SLC27A4, ARID1A, GIT2, NDEL1, AC138932.5, AC005253.1, KATNBL1P1, FAM221A, AC104964.2, CYP39A1, KAT2A, ACAD11, INTS14, ZC3H12C, ERAP2, ENSG00000235763, EMX2OS, ENSG00000254941, ZNF280D, CTB-30L5.1, PNP, LOC105370489, ZFAND2B,
C9orf152, ARHGEF37, RBMS3, CBR3-AS1, PPFIBP2, ENSG00000176289, STOML2, BRWD1, THRAP3, ZNF200, APOL2, METTL15, ENSG00000257379, CCS, LINC02366, PNLIPRP1, AL359258.2, STARD4, TRAF3, SHANK2, ETFA, AC015936.2, CHST11, TRAF3IP2, AKAP19,
RAB4B, GPATCH2L, LHFPL3-AS1, AC068418.1, INPP1, ALK, CELF2, LMBR1L, ELP1, ENSG00000156273, SCP2, ENSG00000115934, PPP6R1, CSMD1, NEGR1, SPHK2, BMS1P4, SFPQ, MSANTD3, PPP1R18, LRRC3, METTL25, GXYLT2, SLC11A2, AL442638.1,
SMAP2, RPGRIP1L, FBXL13, MBD1, FADS1, LTBP1, ATP6V1G2, DRC8, USP45, TJP1, ENSG00000233509, ANAPC5, MRPS30-DT, CDK1, IMP4, USP32, IMPDH1, AC090912.1, FAM180B, SIX4, CDCA7, SPTSSB, ENSG00000166848, MIR4500HG, ENSG00000228933,
ABITRAM, PHF20, ITSN1, SNTA1, ENSG00000257193, NFYB, PNRC1, ENSG00000226783, DCTN3, CYP17A1, RASSF10, ENSG00000220748, ENSG00000259348, KCTD19, NMI, ZNF76, POLR1F, ENSG00000264538, ENSG00000268400, AC078850.2, AC009127.1, LOC124900476, HNRNPL, SPECC1, ZNF532,
ZNF225, ENSG00000260441, USP28, AC079610.2, CEP112, ENSG00000227755, LINC01260, PSMG1, LOC101928924, LIN28B, DCAF8, MTCL1, ENSG00000283273, OTUD6B, ZNF674-AS1, BLMH, PCDH20, SND1, CIC, NCKAP1, TPRKB, NIF3L1, ENSG00000223745, TMEM50B, WDR11,
CFAP119, NBAS, MS4A6A, PTMS, MIR4519, PIWIL4, GFM2, GPR85, FGL1, LINC02244, RAB11A, KDM3A, RNU6-1201P, NCOA7, NUF2, CAMTA2, GRK2, LOC124904756, ENSG00000251301, ODAD2, PPIL3, CDC42SE1, AC118755.1, ELMOD1, PPP1R36,
AL160408.5, ENSG00000278861, SNRPB, NUP98, CYB561A3, OCLN, CHEK2, PHC3, RANBP17, EDNRA, CCT8, ZNF570, PPIL1, ASB16-AS1, ERBB2, ZNF841, ENSG00000253224, ENSG00000255568, CDC42EP3, RIN1, ENSG00000234604, RPL5, MYPN, TXLNB, U2AF1L4,
AC068025.1, GRIN1, TOMM40L, CASP8, ENSG00000268107, EML5, SVIP, MIR924HG, ENSG00000261002, TTPAL, TTF1, RPS6KA2, ZFP69, NEPRO-AS1, WWTR1, ZNG1A, NKAPP1, LINC01210, AC091212.1, ZNF391, AL365436.2, SOX2-OT, PSENEN, SNORD118, STX16,
GOLGA5, LMNB1-DT, ZNF410, ENSG00000280744, ZNF417, HSF5, SLC16A1, AC133550.2, RMRP, ENSG00000250472, USP41P, SAP30BP-AS1, AC093227.1, ENSG00000276784, CLTC, PLA2G6, SAE1, AL031595.2, RUFY1, RNF112, TPK1, FTH1, XPNPEP1, DHRS2, TDP2,
ENSG00000255663, RAB30, CBX5, RNY1P2, POFUT3, SYT5, DDIAS, UBE2V1P10, ARIH2, MAPK10, MTARC2, CD109, SLC15A4, ZBTB8B, ACTG1P25, RN7SL601P, C10orf95-AS1, RPL7L1, CYP2R1, AC004522.3, LOC124904154, SDCCAG8, EXOSC7, ENSG00000218069, FRMD4B,
TRAPPC2B, AL645608.2, LINC00687, FBXO27, DNAJA2, ENSG00000186184, RNPC3, SLC9A7P1, RNA5SP491, LOC124900193, FBLL1, ENSG00000271490, TNNT2, GSTO1, MIR6816, APOOL, ENSG00000239238, ASPSCR1, RPL27P4, NDUFA6-DT, MBL3P, MAPK14, AC078929.1, CSTBP1, ENSG00000217746,
ENSG00000213228, ENSG00000262147, VWA8, CPNE4, HPS4, DERL1, MIR1976, SNRNP35, BTNL8, VWA8-AS1, ENSG00000237945, CHD4, SMAD3, UBA1, BAZ2B, AL020997.3, PAK5, COQ8A, RN7SL382P, TTC41P, DNAJC18, GNMT, AC124290.2, CNTROB, MIR155HG,
NEK9, FLNA, GLB1, CMC2, AGPAT4, RESF1, ENSG00000237879, TCHP, MLST8, PIGQ, COPS4, TTC4, LINC02901, CDIP1, H3P42, MIR133A1HG, RPS21P1, GLYR1, ELOVL6, MYCL, MED26, ENSG00000251437, MS4A8, MANBAL, KRT7-AS,
AC134682.1, CD68, ENSG00000269486, BNIP2, ZBTB40, HBEGF, SPATA31H1, TIMM50, GUCD1, FAM81B, RNU4-35P, TTL, CPEB2, ENSG00000229468, RNU6ATAC34P, PDE9A, ZSCAN9, HMCN1, LY6G5C, ZSCAN16-AS1, SLC25A30, ENSG00000132832, LINC01393, GOSR1, C5orf47,
ATP5MFP7, ENSG00000271855, ZNF146, LOC100420802, RBM4, NKAIN1, TSEN2, AL133268.2, RN7SKP91, ENSG00000224161, HLA-DPB2, PJVK, COA5, SPIN1, SIK3, TLK1, ENSG00000279386, EIF1AD, AC022929.1, AC087477.5, FTLP16, GSK3A, PHACTR1, RNU6-444P, AL122125.1,
MTRFR, LTV1, ADRA1B, SNX24, TNS2-AS1, AC012557.2, MYOT, AL117335.1, SERINC3, ZFP57, ENSG00000272104, RPS29P14, COL7A1, SPTAN1, STX16-NPEPL1, TNFAIP2, CENPQ, DDX46, ABCA9, LOC105372524, BMX, AL512652.1, ENSG00000270008, RNU6-765P, OR1E3,
FBXL19, RASGRP3, SPR, TMEM243, WDR26, SSBP1, ENSG00000261717, TPP2, COXFA4, ZNF678, SHH, CIMIP6, TEPSIN, RUNDC3B, AC022523.1, AGTPBP1, RGR, MTCO3P12, HMGA2, FYN, LOC100420899, MECP2, CARHSP1, RPS6P1, AC010761.2,
ENSG00000196605, ENSG00000231675, RHBDD3, TMEM268, ATG5, HIVEP3, LRP1B, HYCC1, PAK1, SPATA13, RNU6-534P, HDHD5, ENSG00000277752, LIN54, SNX10, CPLX4, BAK1, ENSG00000274121, ABHD16A, LOC100132172, IFIT1, RN7SL681P, WWP2, CFAP251, THUMPD3,
RPSAP7, ENSG00000258790, ADGRG1, LATS1, SNORA13, RNU6-1158P, AC095057.2, ENSG00000243491, THBS4, IGSF9, MIR4704, ENSG00000270846, ENSG00000224822, ITPA, IGHV3-36, ANKRD17, AC005726.1, STK38L, ENSG00000108442, RIF1, PRPF8, MARCHF7, COPS7B, ENSG00000237601, ENSG00000267604,
MED24, HNRNPU, RNVU1-14, BAG2, CRLS1, AL161640.1, BBLN, CCDC159, ABCA3, ENSG00000223815, ANO8, RPS15A, ENSG00000283623, MIR6738, FBXO38, RTN4, ENSG00000227036, HIPK3, RPL23AP15, PSMD6, PDE4D, CFDP1, SIGMAR1, KCNT1, RWDD1,
ENSG00000236604, CAPS2, ENSG00000248227, NAV1, LINC02530, GAPLINC, KIAA2012, TRMT44, SHC4, ALOX15, RAB19, ENSG00000267360, SENP8, PARP6, DNAJB6P7, DTX3, SPTLC3, ENSG00000250519, LINC01089, RN7SKP62, ENSG00000267280, ENSG00000257159, LOC105372061, RNASE12, AC098850.2,
AC002550.1, CACNA1A, NCK1, MIR5087, SMYD2, GPR160, BORCS7, AC121761.2, CEP350, SLC7A2, NR2F1, EBF2, LINC00886, DCAF8-DT, LOC124904362, DEFB1, MIR5690, DDX27, ETF1, LACRT, RELB, COL25A1, AC022154.1, USP10, ENSG00000214999,
INTS5, LINC01562, TRDMT1, AC006435.1, C6orf136, LINC01128, ENSG00000226962, CREBBP, ENSG00000224032, RN7SL592P, AL513314.1, AQP7, GLIPR1L2, RHOC, LINC01964, HLCS, PAXBP1, IKZF2, ATXN7L1, ENSG00000255508, TRIB3, ENSG00000253477, CEP170, TNIK, AC006116.9,
CCDC186, MUC6, MME, PAFAH1B1, AFG1L, RBPJ, STPG1, TMED6, ZNF14, SLC1A3, ENSG00000259162, SYF2P2, ASXL1, AC011474.3, USP15, MOCS3, NDUFAF1, U6, LOC107986837, FRMD6, PTPRG, H3C9P, RREB1, MGA, BANF1,
ZNF34, LZTS2, KANSL1, PRKCH, LAMA4, LCORL, MEIOC, PSMC4, IBA57, DUT, RPS6KA1, XXYLT1, COX15, ALG5, ENSG00000271482, ENSG00000273537, ENSG00000231086, ZNF345, AC112484.1, AC073530.1, GAS7, UBASH3B, SCARNA13, RNA5SP222, UCHL1,
ENSG00000259132, RERE, STOX2, PROCR, TRIM66, NCF2, TRMT2A, NMNAT3, ENSG00000213590, ENSG00000213204, LINC01623, ACTR6, TRAJ40, ENOSF1, RUFY3, GCA, CASP9, SLC9A8, AC087521.3, PAIP2, STAC3, CNOT1, LINC02193, IDO1, EML1,
PER2, BRSK2, N4BP2L2, CNIH3, GCLC, CACNB4, TUBA8, AC034102.4, WDR62, ATP9A, PTCH1, RPL10P17, DDB1, RMP24P1, AC015818.2, RNU1-109P, AL627171.1, DGUOK, RAI1, MESD, MYO15B, ENSG00000259060, PDE1A, GABPB2, FKBP1A,
ENSG00000275038, FAM114A2, KHSRP, ENSG00000271714, OSBPL9, GAD2, ATRX, TTLL7, NCKIPSD, KATNAL1, RBBP5, HPS1, RSPH14, LEPROT, BCAS3, MARK3, RBFOX3, LGALS3BP, ZRSR2, ENSG00000279901, RNU5F-8P, DDX39A, GPX3, SRSF11, SLC9A6,
CEP44, TULP3, GABPA, ZP1, PPBPP2, AL360012.1, CYP2S1, LHFPL1, ENSG00000188280, ENSG00000236988, TBC1D9B, TSPAN4, PAQR9-AS1, MAP4, ZNF740, AP000941.1, CENPK, CLDN14-AS1, ENSG00000272269, SHPRH, HIGD1B, LOC101927609, ENSG00000235911, PCK2, POGLUT2,
NCBP2, ABT1, ZSWIM8, CCDC192, SEMA3E, ENSG00000278292, ZNF503-AS2, LINC01227, IGHV3-76, DHX9, TRD-AS1, HRH1, ENSG00000258957, RPL12P25, KPNA6, NFKBIL1, SNORA51, EXTL3, ZNF793, CEP83, AL451081.1, XPO6, ACAD9, ENSG00000253677, OXCT1,
NT5DC4, AC145285.6, KCNA2, IGF1R, PXYLP1, LINC02321, MYO9A, MIR760, RAB36, NCAPD3, TXNRD1, GLT8D1, CCNYL1, TCEANC2, GPR146, ENSG00000260860, AL050403.2, NDUFAF8, ZNF791, FEZF1-AS1, HSPA8P15, STX1B, FADS2, ENSG00000267174, F2RL2,
ZNF540, PEPD, MEGF8, CADM1-AS1, CRYGN, MTO1, MTMR3, CASTOR3P, CTH, AC010542.2, ENSG00000234690, CFAP298-TCP10L, LOC124904522, LOC127814295, TP73, ENSG00000260123, TIMM10, CD2BP2, PRADC1, ENSG00000250666, ENSG00000280232, RAB2B, BOD1, SEPTIN9, LRRC37B,
ZNF605, BCAR1, ENSG00000226193, TLK2, GFM1, FAM13A, ZNF337-AS1, AC093911.1, RPL21P28, ENSG00000234388, LSM11, RSKR, ENSG00000225938, AC007405.3, ENSG00000253667, PRR7, SNORA24B, LINC02541, ADPGK, ENSG00000249834, ATF7IP2, CCDC77, FMN2, SBNO1-AS1, ENSG00000232874,
ENSG00000186854, AC106864.1, AP004550.1, BRINP2, SYTL2, SYNE2, ELN, THAP10, RASAL2, AC121338.1, LUC7L3, PKM, AL355990.2, ZNF286B, MIRLET7C, TMEM59, FAN1, ERAL1, ENSG00000258956, MIR6815, RNU6-158P, ENSG00000249098, H3Y2, G6PD, RNU6-546P,
ZNF674, MIR514A1, AL360182.2, ABCA17P, GOSR2, TOE1, CEBPD, PRORP, RPS13, PRPF39, ZC3H13, STAT3, LINC00466, NRF1, AC021755.3, NEK8, DOLK, CSNK1A1, TSNAXIP1, ABHD12, ENSG00000282501, PUM2, NDRG3, RPL26P25, TMEM183A,
LINC01348, ENSG00000255145, AC009486.1, FAM222B, NAP1L4, AL035409.1, ENSG00000201931, FOXK2, CTDSPL, ENSG00000278863, AC127522.1, KIAA1671, SNCAIP-AS3, AL445309.1, IBTK, RBM12B, OR6C69P, RPS6P24, ENSG00000275784, RANBP1, AURKAIP1, SLU7, LINC02631, ZDHHC8, EPS8,
DNAH2, UST, PBX1, ALOX12B, CX3CR1, MIR4521, STEAP2-AS1, CLCN1, ACSS2, AC090607.4, TATDN3, RTF1, DNAJB12, TPM1, ZNF793-AS1, SMARCAL1, NEDD8, TTC9B, LYPLA2, SNORA70B, AL603839.2, ENSG00000249960, AC009509.2, GBP2, AL049840.5,
MTR, RNF11, ALDH1A2, CNOT7, ZNF165, INTS7, ENSG00000240524, GPR33, RN7SL786P, TEC, ARMC8, CLPTM1, ENSG00000279491, AC005920.3, SAMM50P1, TIPARP, ACAT2, SGSM3, AC005323.1, ZNF227, ENSG00000280311, PTPRD, MLH3, AC112219.1, ENSG00000233367,
FLJ12825, MIR548J, CEP85L, ENSG00000225046, BPNT1, PRNT, NRG2, SATB1, RNF220, GLRX, ATP1B2, ELP3, GTPBP3, LINC00632, PLAC8, ETS1, NR3C2, GPR39, THRA, RAPGEF4, MED18, CELF1, GRPEL2, NFE2L1, CNRIP1,
IBA57-DT, ENSG00000276718, ENSG00000233292, KBTBD11-OT1, LSM14A, DHRS4-AS1, ACTN1, RNF150, USP53, WARS1, PSMD9, SF3B2, MECR, MED20, AGPAT3, RORA-AS1, TRIO, ZNF568, PSD3, RNMT, CRYZL1, ZNF688, B3GAT1, LNCMB2, MCM3,
CAAP1, RPL26P20, ENSG00000220505, RNU1-140P, NF1, GLDC, GGA3, ENSG00000250061, CALR, LOC124904642, SLC6A12, ARHGEF2, EPHX4, SLC4A1AP, CREB1, TPM3, DISC1, AL162742.1, MYO5B, ENSG00000228292, MTND3P16, CDK8, AAR2, BRD7, PANK2,
MIR8056, RGS5, ENSG00000258278, TMEM255B, MIMS1, CKAP5, AKR1E2, NDUFA12, MTAP, ETFBKMT, RUBCNL, WIPF2, MIR626, AC005355.1, ENSG00000214646, CFLAR, BTN2A3P, ENSG00000234569, PCBP3, CERT1, ARRB2, PLEKHM1, CHML, ZDHHC1, ENSG00000214045,
VWA2, SF3A3, RNU6-759P, ZNF569, FOXA2, RACK1P1, RN7SL183P, CPVL, AL035415.1, AC099554.1, AC002310.4, P4HA2, DCBLD2, AKAP1, AC004528.1, ENSG00000268133, NT5C3A, C11orf96, TNS1, RNF40, GBA1LP, SEMA3C, ENSG00000248180, AL137071.1, ENSG00000273297,
TEX56P, RPL31P38, MIR567, AL162464.1, LINC02980, ANXA11, GNAL, ENSG00000264874, EVI2A, CCL2, LGALS8-AS1, SLC25A40, NAA16, KLHL42, HLA-DPA1, DSTYK, KDM4B, AASDH, CCNF, NME1-NME2, NCAM1-AS2, FZD3, MIR5192, MIR154, ENSG00000259686,
ENSG00000231933, KCTD9, VPS39, METTL6, AL358790.1, GPR35, ENSG00000269519, PEX7, ENSG00000250147, IL18, RFC2, AC123595.2, SDE2, ENSG00000224490, ZNF596, KANSL1-AS1, EFCAB14, PDE6D, EFNB1, ENSG00000262583, ENSG00000237298, TAF1, PPP2R3C, TJP3, SCFD1,
MINDY1, MLEC, ENSG00000251015, TRIM11-AS1, RALY, GPR37, RGS9, FTSJ3, MTND4LP16, MPC2, PAWRP1, KRT15, NOAZFP, GHRHR, LRRC36, ENSG00000250629, AL122034.1, OLIG2, CFAP298, LOC100420066, NFE2, HAUS8, TMOD4, ENSG00000215448, TMC7,
STARD10, MAN2C1, NRP1, BAZ2A, RTCB, PGBD5, SHBG, CHFR, LOC105373876, ZFP30, IVNS1ABP, MORC3, ENSG00000272305, PSTPIP2, PPP5C, TAF4, SETD9, PSMD1, CEP19, RGS20, AL157400.3, ZNF511, ASB15, CADPS, CORO6,
AC084211.1, AL121772.3, FGD6, ENSG00000259115, SPTBN1, RNU1-6P, ENSG00000273217, ALAS1, KLHL26, AL162726.1, NEO1, ENSG00000279450, SPRYD7, MRPS9-AS1, MAP3K20, BRF2, ENSG00000230910, AC013403.2, AL121583.1, ENSG00000259421, MAGI1, RBMS1, ENSG00000258373, FBXO22, IRF5P1,
RNU1-61P, CASC2, TRAFD1, RNU6-481P, BLCAP, ENSG00000233396, ENSG00000272554, NDUFS6P1, PDZD2, KRT7, KRT85, ENSG00000261348, ZNF490, ADAT2, URI1, ZNF775, ENSG00000249352, TRIP10, ENSG00000226472, ENSG00000255725, ARHGAP12, ENSG00000277444, MIR3692, LOC100420803, SPOCK2,
PLEKHF2, PTPRJ, TPCN1, DPP9, NBR2, SNORD114-19, ERC2, MAPK4, AC007390.2, NIPSNAP2, GSTM3, MAPKBP1, TTC8, ZNF585B, FAM186A, ABCF1, SERF2, ENSG00000253384, RNU5E-4P, CAMTA1, AC005908.2, MSH6, HLA-DQA1, RNU1-5P, PTPN3,
GRB10, ENSG00000279040, CTTN, RPSAP52, GLRX5, AL392046.1, TMEM138, AC005021.1, CACNA1D, SLAIN2, AGFG1, PNMA6E, PPP1R3D, WNT2, DST, ZSCAN31, HLA-E, MTCO3P18, MBP, AP1B1P1, FHL1, PRR14, TCTN1, ENPP3, TPGS2,
HEXD, ENSG00000260057, GRAMD4P8, IMPG1, STXBP6, ENSG00000253520, DPH2, KARS1, CHRNA1, ENSG00000266891, SLC28A2-AS1, NEK1, CITED2, PCBP2, BTN3A1, ZNF567, AP001267.4, MIR4665, ENSG00000265916, CST7, MSANTD4, RAB3C, DPY30, ENSG00000274430, CAB39,
KRTAP9-2, BRSK1, IL20RA, SVOPL, ENSG00000267239, ATP1A3, LINC02931, MAP4K3, ABCC5, PPL, IL1RN, GLP2R, EZH1, ZNF295-AS1, IST1, AC022079.2, CSTPP1, SPMIP10, RN7SL862P, ADD3-AS1, RB1CC1, ATG4B, RNF141, ENSG00000241592, ENSG00000250299,
CREB3L1, AF129408.1, TRAK1, ENSG00000215838, SUMO3, CCDC160, WSB2, AL161937.1, TXNRD2, CCNG1, PLD6, PREPL, ZNF829, ZNF827, RDH12, LINC02525, ACSL3, LINC02669, CCT7, AC082650.1, AC006116.5, MIR6757, ENSG00000283142, RPL39L, ANKAR,
KRTAP2-4, RNU6-553P, MIR4794, MICAL3, ENSG00000251018, NEUROG3, CRTC3, LINC01730, BPTF, SPATA9, RPS4XP6, LINC00607, ICA1L, USP54, LSG1, TTC21B, XAB2, FOXN3, ITPRIP, PPP1R12B, ZNF184, RNU6-1095P, CUL9, ENSG00000254442, ENSG00000234617,
YARS1, ZNF613, SEMA4B, CDC42EP1, ZBTB41, LEMD3, DMAP1, VAV3, EPAS1, TGFBR3, ANAPC2, ENSG00000243404, RN7SL346P, COMMD4, KLHL36, ZNF781, ENSG00000164616, PHLDB2, LOC401703, EXOSC3, RMDN1, GLS2, MPP7, LINC01275, ZBED6,
KXD1, TMEM231, ENSG00000253335, KCTD5, KIAA0319L, SPATA18, MGAT4B, BACH2, MTND5P11, ENSG00000255286, IQGAP3, ENSG00000233659, LINC01132, GPR149, RPS21P5, ENSG00000249863, AFF4, LOC101927896, CATSPERE, AC072039.2, PSMD14-DT, AC022916.1, CPE, ASB1, SPAG8,
NPRL2, ENSG00000279926, METTL23, ARID3B, OGT, LINC02458, CDH2, USP33, ATP1A4, ANKRD40, EWSR1, NCAM1, RPS20P25, CPB2-AS1, FTH1P9, TCF12, SCN2A, SNORD104, TRAF4, ENSG00000275011, NOCT, GINS1, MITF, MTMR9, CLIP1,
ZFP36L1, ZNF230, DSCC1, WDR91, ZNF764, ENSG00000270666, VPREB3, TUFT1, TRAV41, PTPRF, MTCO1P17, RHOBTB1, AC005392.1, CHGB, AC011518.1, SLC35D4, FAM151B-DT, ENSG00000256837, ZZZ3, ATP6V1G2-DDX39B, FAM234A, ENSG00000256950, ZNF689, LIMA1, CEP97,
OR2W4P, LUCAT1, YAE1, TREML1, PF4V1, ADNP, ADGRB3, TJAP1, RN7SKP56, LINC02831, RNA5SP492, AP3M2, ENSG00000176700, SIDT2, NDUFA5, HMGN3-AS1, EPN3, LINC02172, RNU5A-1, TNFRSF10D, ZNF625, JPX, VEZT, KRTAP5-14P, SPRTN,
CLK1, RNU7-90P, RPL27A, ENSG00000253630, ENSG00000267422, TACO1, TBPL1, GPR108, LINC01686, ETNPPL, KLHL2P1, WNT9B, DONSON, CPNE1, CANX, SYNE1, AP003692.1, TANGO6, PDZRN3, LOC105372058, ABCA15P, ITFG2-AS1, UBP1, SPTLC1P1, CCBE1,
SNHG25, BZW2, TBC1D16, ENSG00000241493, TBCEL, EHMT1, SIPA1L2, ENSG00000255299, ENSG00000259370, ENSG00000124224, ATXN2L, RNA5SP285, GALNT7, TMEM131L, VSIG10, BUD13, JAM2, ISY1, AC009464.1, LOC124903419, AHCYL1, RPL5P2, TMEM101, CD53, TTC9,
LINC01711, MADD, ENSG00000239280, EXOC8, ZNF552, AL137856.1, PDLIM5, AC008957.2, KATNA1, EGLN3, DEFB122, DMAC2L, OSBPL6, BCOR, ENSG00000279007, ANGEL2, C1orf141, TMEM260, MIR1289-2, PRR13, ENSG00000164393, SUMF2, AC003986.1, ENSG00000242017, AC078889.1,
PLXDC1, BCL2A1, DNAJC6, TBCB, PTGFRN, C12orf57, CHN2, NFKB1, EID1, HUPCOS, SPECC1P2, SYN3, SLC35F5, ENSG00000213178, ARL6IP5, RPS27AP6, LINC01960, EPCIP-AS1, RN7SL688P, AL136115.1, ENSG00000233766, MSANTD1, ENSG00000283635, CEACAM5, ZEB2-AS1,
RPL34P5, KAZALD1, ENSG00000279394, ZNF704, OPN3, ENSG00000234627, TMEM116, DNAJC2, GPN1, ABCC4, ZNF470-DT, COPS3, SNX31, MIR4754, MRAP2, ENSG00000242337, PTPRR, AC005828.4, BRCA1, FICD, MRPS26, SNORA3A, AC009041.4, PCSK6, AL583810.1,
ENSG00000170688, LRCH3, PCLAF, ENSG00000236056, EDEM1, RPGRIP1, AC073878.2, ENSG00000253111, PARN, NOS1, VARS2, TSPAN12, NBPF1, LOC112268198, TMLHE, RRAS2, PLEKHF1, NACAP8, GBA1, RNF41, LINC00867, FARP1, EVI5, RBM12B-DT, DNAH14,
AL390866.1, MRPL58, ENSG00000271330, AP2M1, RN7SL632P, FNBP4, ENSG00000263963, CHMP5, WDR87BP, ZFAND4, MARCOL, ENSG00000215154, ARPC5L, INHBA, SMIM30, ITFG2, ALOXE3, SULF1, AC015802.5, DNMT3A, SAMD11P1, SEMA3A, AL353801.1, ENSG00000279772, GABBR2,
TLE3, ENSG00000234004, RNU6-1187P, EPHA7, ALKBH3, AC097641.2, AP000785.1, DDX18, CLDN16, PDCL3P7, FRMD4A, AL354824.1, PTPRZ1, AJUBA, CATSPERG, RANBP10, MRPS30, ZNF521, AL358115.1, SLC37A3, B3GAT3, LOC105377543, MYO1A, ABRACL, SAP30L,
MCOLN3, MXI1, PTPN22, NFKBIZ, SMARCD2, ENSG00000234193, PALLD, CFAP43, LINC01639, RCAN1, RMC1, ELMO1, NFYC, SECISBP2L, GNAI2, MIR583HG, GNL3, MAHAC, ENSG00000228510, MIR5697, COX17, RNU7-1, UBE4B, MARCHF10, ENSG00000241211,
SAP30BP, DYNC1LI2, PHF7, CUEDC1, VTRNA1-2, AC063962.1, TBXAS1, MAGI2, EXT2, HMBS, TNFRSF10B, RAMP1, CH25H, RSBN1, NRBF2, ENSG00000268015, PRLR, LOC124904809, SHLD2, ENSG00000271048, RNU6-662P, STRIP1, AADACL3, PDXK, ATP5F1C,
IRF2BPL, ALKBH3-AS1, AL049648.1, AL365356.1, KRTAP19-6, THSD1, KRT36, RPSAP31, AL031705.1, ENSG00000234967, TMEM255A, LOC105370787, SAT2, AL353651.1, MANSC1, LRRC14, CEP135, RPGR, NINJ2, PARP12, DAZAP2, NOP56, CNDP2, FRA10AC1, RGMB,
SFI1, ANTKMT, AC006058.3, CCNG2, COX4I1, ENSG00000228543, RNVU1-21, AC025287.2, IFNAR1, UBXN7, SLC38A6, MAGI2-AS3, MYO1B, EID2, TARS3, SUPT7L, ENSG00000233098, TNFAIP8, LRRC49, ZNF230-DT, CLASP1, SINHCAF, ESR1, TRIM23, CD274,
PSMA3, UPF2, TBC1D1, RPL37A-DT, DLC1, AAGAB, CTTNBP2, SACK1E, ANKUB1, VAPA, ZNF215, KIAA0232, ARSG, PSMD14, TRIM31, ZNF428, ORC1, ZMYM4-AS1, CBFA2T2, C2orf80, CIDECP1, TUT1, EIF4B, CNN3, TNS2,
CLK3, SH3RF2, LOC124900237, EGLN2, CNPY4, AC002310.2, TXNDC11, FAM76B, AP3B1, CRTC2, ENSG00000217135, ENSG00000270244, MRPL3, PRKCG, ATP23, RPL7P52, NHSL1, RCOR1, LRRFIP2, RNY1, ENSG00000267497, CEACAM21, BTBD9, STIL, GPI,
RNU2-5P, URB1, ZFAND6, MIR4797, MCM10, FGFBP3, AK3P7, RN7SL480P, ITGA11, PCNX1, USP14, TPST2, LINC01781, DRD2, ENSG00000269069, PCCA, ENSG00000259440, ABCD3, ZNF649, ZNF850-DT, RAB3IP, CDK5RAP1, AC245014.3, ZNF566-AS1, ENSG00000256155,
CRTC3-AS1, TAOK2, PCDH15, ENSG00000263293, SYCE3, IQGAP1, RN7SL41P, FAM162A, SHISA2, RNVU1-1, C1RL, FRMD5, NME1, PAPOLA, SLC60A1, RAPGEF1, ENSG00000267209, ENSG00000254892, ISCA1, AOC3, PLD2, FOXB1, ECSIT, AC117465.1, TNP2,
BRF1, LLPH, Z99943.1, CCDC163, RNU7-185P, ENAH, GABRG3, TNFRSF25, CNOT6, ENSG00000250377, CFAP45, RPL23AP72, LINC02265, AK9, ENSG00000283402, MIX23, ENSG00000281079, CGGBP1, PFN2, SLC25A6P1, LINC02615, MCCC2, LRRC9, CNOT11, MMP23B,
PLEKHG5, CREBZF, TSPAN33, CCDC87, EIF6, TCP11L1, ACTG1P12, ENSG00000261522, LINC00240, CES3, RN7SL371P, BMPER, DZIP1, ELF1, GALC, BBC3, ZNF234, ZNG1B, MLF2, TAF11, Metazoa_SRP, MTUS1, TSPYL2, AP1G2-AS1, CCDC122,
TBXA2R, ENSG00000259404, STRADB, CDC6, ENSG00000261553, OAZ3, TRIP4, ATAD1, UBAC2-AS1, RBM7, ENSG00000224001, SHLD3, ILF3, PKN3, SLC5A6, ATOH8, LINC00933, C19orf47, PTTG1IP, LIPE, GLTPD2, TECTA, GNAO1, RNU4-71P, DLD,
ENSG00000176222, MIR4733HG, TMEM170A, C9orf153, CRY2, AL049597.2, UCHL3, LINC02104, BLM, AC006213.2, MIER3, BRWD3, EXOC4, LINC02217, NAGLU, EDC3, CPA5, RNVU1-31, ITGAE, CAST, INCA1, LOC646012, ENSG00000224486, SCN8A, VPS33B,
UBE2Q2P1, SH3BP4, XPO5, ZNF155, ENSG00000269476, DENR, LINC00641, PSD4, RNU6-658P, LOC100289230, SLFN5, CCNJ, SEPTIN7P1, S100A8, NUP133, ENSG00000271456, LOC105371240, PCIF1, ASPM, LRP4-AS1, YAP1, ENSG00000231404, TEKT3, ENSG00000273784, SMAD6,
PCNX2, ENSG00000267001, CBR3, NMNAT2, MPV17, RNF213, PRR5L, CCL25, CDYL, RABGAP1L, RPL37P15, EIF3F, GAD1, FDFT1, PSD3-AS1, PNPLA8, HSD11B1-AS1, DCUN1D1, TGM2, MIS18A, UIMC1, ATP10D, GLIPR1L1, LOC124902081, KLHL14,
AL390718.1, RNU6ATAC40P, RNU6-991P, ENSG00000230021, CALU, RPL13P10, THG1L, C4orf51, LINC02243, KLHL7, RNU6ATAC22P, NUBPL, TSPAN31, CTNNA1, ENSG00000254027, LINC01392, SNORD38C, LOC100419700, PAX9, AC125613.1, GLMN, RPL7L1P9, AL355112.1, MIR4308, FEM1C,
AC104564.2, ZC3H14, CALCOCO1, RABGAP1, CDK5RAP3, SH3GLB1, SENP6, USP37, RPS6P11, XRCC5, RPS8P5, SPEF2, ERLN, ENSG00000254670, RAB33B, WDR11-DT, ENSG00000237836, PROCA1, ENSG00000213148, FGF13, HYKK, ENSG00000231150, GALNT2, ANKRD13C, GALNT12,
AL138767.3, POLR2M, SPX, AC124283.1, LAMB3, AOC1, PELI1, DNAJC24, DPY19L2P5, GPRC5A, RFC4, AREG, ASAP1, AP003973.2, C4orf33, KLHL20, MIB1, SLC39A3, ENSG00000223714, AC080129.1, SLC24A1, SON, ENSG00000277994, BAALC, AC069185.1,
TMEM62, RN7SL778P, ZNF565, S100A5, TASOR, AC124276.1, ZNF624, ENSG00000281311, CXADR, NDUFS5P1, ARMC3, FNDC3B, ENSG00000233818, NUDT21, ENSG00000227014, AP001615.1, ADGRG6, CCDC149, RNU6-1327P, SBF2, ATP2A3, CRLF2, ST3GAL5, AC104794.3, ENSG00000215296,
KIF1C, NACA, C7orf78, DENND2B, ENSG00000254553, KCNK1, DNAJB9, AC004803.1, NLRC5, PDE4B, NR2F2-AS1, PAPSS2, RFK, AC007029.1, INTS11, G2E3, MRPS31P5, TRDV2, TEAD1, SYNPO2L-AS1, UTP3, ENSG00000273167, AC012360.2, ENSG00000249293, ENSG00000280186,
C17orf75, RHOJ, TARBP1, EPB41L3, ENSG00000231167, RNU4-2, ENSG00000273129, MRPL44, AP000233.2, OSTC, INKA2, FANCG, IPCEF1, NTMT2, WEE2-AS1, SRGAP3, STRAP, TGFB2, HOXB7, SNORA50C, ZNF221, MDP1, LOC100420226, HOXA5, MYL4,
HNRNPK, ENSG00000254348, MMP7, PDE7A, TRIML2, ICMT, ITIH4, AP1AR, DNAH7, IFT27, RHOH, BCAR3, LRBA, AC022007.1, AL161757.3, LOC105371773, FAM237B, WNK1, STRA6, PET100, ICE2, TRAV8-1, PXN, PDXDC1, UMAD1,
ENSG00000255139, AP001107.4, HECTD4, UFL1, ZNF609, GPX8, ENSG00000269968, ENSG00000233877, ENSG00000217539, HUWE1, GGT1, AC243312.1, TENT4A, DDX55P1, AC092652.2, MLLT3, ENSG00000283338, MKRN1, PCDH18, RNF103-CHMP3, BAIAP2, RBBP8, ENSG00000233073, ERH, MYLK,
SNAPC5, ENSG00000279778, FOXO1, RPL37A, MCCD1, ENSG00000251288, AGL, STRN3, ADPGK-AS1, AC012508.2, UNC79, CCDC107, LINC02985, PTK2, DRG2, CSF2RA, AP000254.2
